Organism: Saccharomyces cerevisiae S288C
Source: Alliance of Genome Resources disease annotations
Evidence codes: IEA electronic annotation

Associated genes (3):
- HSP60 (chaperone ATPase HSP60): marker via orthology, IEA based on HSPD1 (Hsa)
- MET12 (methylenetetrahydrofolate reductase (NAD(P)H) MET12): implicated via orthology, IEA based on MTHFR (Hsa)
- MET13 (methylenetetrahydrofolate reductase (NAD(P)H) MET13): implicated via orthology, IEA based on MTHFR (Hsa)

Disease: aphthous stomatitis
A stomatitis characterized by the repeated formation of benign and non-contagious mouth ulcers.
Identifier: DOID:9663
Synonyms: aphtha; Aphthae; Aphthous Ulcer; aphthous ulceration; Aphthous Ulcers; Canker Sore
Parent terms: is a stomatitis
